Set: pre-autophagosomal structure (GO:0000407)
Species: Caenorhabditis elegans
Database: WormEnrichr library Coexpression Predicted GO Cellular Component 2018
Set type: genes predicted for the term from their co-expression with genes already linked to it

Genes (140):
- afd-1 (Afadin;FHA domain-containing protein;PDZ domain-containing protein)
- anc-1 (Calponin-homology (CH) domain-containing protein;KASH domain-containing protein;Nuclear anchorage protein 1)
- apa-2 (AP-2 complex subunit alpha)
- atg-2 (Autophagy-related protein 2)
- bam-2 (Neurexin-related protein bam-2)
- bet-1 (Bromodomain-containing protein bet-1)
- C24A8.6 (G-protein coupled receptors family 1 profile domain-containing protein)
- cam-1 (Tyrosine-protein kinase receptor cam-1)
- camt-1 (Calmodulin-binding transcription activator homolog 1)
- cbp-1 (Protein cbp-1)
- cdh-3 (Cadherin-3)
- cebp-1 (CCAAT/enhancer-binding protein homolog 1)
- ced-1 (Cell death abnormality protein 1)
- cfi-1 (AT-rich interactive domain-containing protein cfi-1)
- che-3 (Cytoplasmic dynein 2 heavy chain 1)
- cnt-2 (Arf-GAP with ANK repeat and PH domain-containing protein cnt-2)
- coh-1 (Rad21/Rec8-like protein C-terminal eukaryotic domain-containing protein;Rad21_Rec8 domain-containing protein)
- cpt-1 (carnitine O-palmitoyltransferase)
- crh-1 (CREB homolog crh-1)
- daf-1 (Cell surface receptor daf-1)
- daf-2 (Insulin-like receptor subunit beta;Protein kinase domain-containing protein;receptor protein-tyrosine kinase)
- daf-3 (Smad protein daf-3)
- daf-5 (Ski protein homolog)
- daf-8 (Smad protein daf-8)
- din-1 (Daf-12-interacting protein 1)
- dlg-1 (Disks large homolog 1)
- dot-1.1 (Histone-lysine N-methyltransferase, H3 lysine-79 specific)
- dpy-21 (Lysine-specific demethylase 9)
- dpy-22 (Mediator of RNA polymerase II transcription subunit 12)
- dpy-27 (Chromosome condensation protein dpy-27)
- dsh-1 (DiSHevelled related)
- ebax-1 (SWIM-type domain-containing protein)
- efn-4 (Ephrin-4)
- egl-15 (Myoblast growth factor receptor egl-15;receptor protein-tyrosine kinase)
- egl-27 (Egg-laying defective protein 27;GATA-type domain-containing protein)
- egl-43 (Zinc finger protein egl-43)
- egl-44 (TEA domain-containing protein;Transcription enhancer factor-like protein egl-44)
- exc-5 (DH domain-containing protein)
- F54D1.6 (uncharacterized protein)
- fbxl-1 (F-box/LRR-repeat protein fbxl-1)
- fmi-1 (Cadherin EGF LAG seven-pass G-type receptor fmi-1)
- frm-1 (Moesin/ezrin/radixin homolog 1)
- gid-2 (RING-Gid-type domain-containing protein)
- grdn-1 (Girdin homolog)
- hda-4 (Histone deacetylase 4)
- hif-1 (Hypoxia-inducible factor 1;PAS domain-containing protein)
- hlb-1 (Liprin-beta homolog)
- hlh-30 (Helix-loop-helix protein 30)
- hmr-1 (Cadherin-related hmr-1)
- hpk-1 (Homeodomain-interacting protein kinase 1)
- jac-1 (Fibronectin type-III domain-containing protein;Juxtamembrane domain-associated catenin)
- jmjd-3.1 (JmjC domain-containing protein;Lysine-specific demethylase jmjd-3.1)
- klc-2 (Kinesin light chain)
- ldb-1 (LIM domain-binding protein 1;LIM interaction domain-containing protein)
- let-23 (Receptor tyrosine-protein kinase let-23;receptor protein-tyrosine kinase)
- let-413 (PDZ domain-containing protein;Protein Scribble homolog let-413)
- let-526 (ARID domain-containing protein)
- let-765 (Protein strawberry notch homolog)
- lgl-1 (Lethal giant larvae homologue 2 domain-containing protein)
- lin-1 (ETS domain-containing protein)
- lin-12 (lin-12/Notch intracellular domain)
- lin-14 (Protein lin-14)
- lrp-2 (EGF-like domain-containing protein)
- magi-1 (Guanylate kinase;Membrane-associated guanylate kinase, WW and PDZ domain-containing protein 2;PDZ domain-containing protein)
- mdt-15 (Mediator of RNA polymerase II transcription subunit 15)
- mec-8 (RRM domain-containing protein)
- mef-2 (MEF2 transcription factor homolog)
- mep-1 (MOG interacting and ectopic P-granules protein 1)
- mgl-2 (G-protein coupled receptors family 3 profile domain-containing protein)
- mml-1 (BHLH domain-containing protein;Protein WBSCR14 homolog)
- mnk-1 (MAP kinase-interacting serine/threonine-protein kinase mnk-1)
- mpz-1 (PDZ domain-containing protein)
- mrp-1 (ABC-type glutathione-S-conjugate transporter)
- myrf-2 (Myelin regulatory factor homolog 2, N-terminal)
- ncr-1 (NPC intracellular cholesterol transporter 1 homolog 1)
- nhr-3 (Nuclear hormone receptor family member nhr-3)
- nlg-1 (Carboxylesterase type B domain-containing protein;Neuroligin-1)
- nnt-1 (NAD(P) transhydrogenase, mitochondrial)
- nog-1 (Nucleolar GTP-binding protein 1)
- ogt-1 (UDP-N-acetylglucosamine--peptide N-acetylglucosaminyltransferase;protein O-GlcNAc transferase)
- pef-1 (Serine/threonine-protein phosphatase with EF-hands pef-1)
- pha-4 (Defective pharyngeal development protein 4)
- phkb-1 (Phosphorylase b kinase regulatory subunit)
- piki-1 (Phosphatidylinositol 3-kinase piki-1)
- plx-1 (Sema domain-containing protein)
- plx-2 (Plexin-2)
- pmk-2 (Mitogen-activated protein kinase pmk-2;mitogen-activated protein kinase)
- pop-1 (Protein pop-1)
- pqn-80 (HUN domain-containing protein;Hpc2-related domain-containing protein)
- pry-1 (Axin-like protein pry-1)
- ptp-1 (Tyrosine-protein phosphatase 1)
- ptrn-1 (Patronin (microtubule-binding protein) homolog)
- R09E10.5 (uncharacterized protein)
- R11F4.1 (putative glycerol kinase)
- rpm-1 (E3 ubiquitin-protein ligase rpm-1)
- rrf-2 (RNA-directed RNA polymerase)
- sam-10 (Single-stranded DNA-binding protein homolog sam-10)
- sax-3 (Protein sax-3)
- sdc-3 (Zinc finger protein sdc-3)
- sea-2 (Signal element on autosome protein 2)
- sel-2 (Putative neurobeachin homolog)
- set-16 (PHD-type domain-containing protein)
- set-26 (Histone-lysine N-methyltransferase set-26)
- sma-1 (Spectrin beta chain)
- sma-9 (Transcription factor sma-9)
- snx-27 (Sorting nexin-27)
- sop-2 (Polycomb protein sop-2;SAM domain-containing protein)
- sor-1 (Sop-2-related protein 1)
- spsb-1 (B30.2/SPRY domain-containing protein;SPRY domain-containing SOCS box protein 1;SPRY domain-containing SOCS box protein 4)
- sptf-3 (Specificity protein transcription factor 3)
- sqst-1 (ZZ-type domain-containing protein)
- src-1 (Tyrosine protein-kinase src-1)
- ssl-1 (Helicase ssl-1)
- sta-2 (Signal transducer and activator of transcription b)
- sup-26 (RRM domain-containing protein)
- sup-37 (C2H2-type domain-containing protein)
- syd-2 (Liprin-alpha)
- syg-1 (Ig-like domain-containing protein;Synaptogenesis protein syg-1)
- syg-2 (Nephrin;Synaptogenesis protein syg-2)
- ten-1 (EGF-like domain-containing protein;Teneurin-1;Tox-GHH domain-containing protein)
- tftc-1 (GTF3C1 extended winged-helix domain-containing protein)
- trpp-9 (Trafficking protein particle complex subunit 9)
- unc-103 (Cyclic nucleotide-binding domain-containing protein;Potassium voltage-gated channel unc-103)
- unc-16 (JNK-interacting protein)
- unc-26 (Synaptojanin)
- unc-40 (Netrin receptor unc-40)
- unc-5 (Netrin receptor unc-5)
- unc-68 (Ryanodine receptor)
- unc-73 (CRAL-TRIO domain-containing protein;DH domain-containing protein;Rho guanine nucleotide exchange factor 26;Triple functional domain protein)
- vab-1 (Ephrin receptor 1)
- vab-10 (Calponin-homology (CH) domain-containing protein;GAR domain-containing protein;Microtubule-actin cross-linking factor 1;Nesprin-1;Spectrin beta chain)
- vab-15 (Homeobox protein vab-15)
- vab-3 (Paired box protein 6 homolog)
- vhp-1 (Tyrosine-protein phosphatase vhp-1;protein-tyrosine-phosphatase)
- wnk-1 (Serine/threonine-protein kinase WNK)
- zag-1 (Zinc finger E-box-binding homeobox protein zag-1)
- ZC190.4 (SAM domain-containing protein)
- zfh-2 (Zinc Finger and Homeobox;Zinc finger homeobox protein 4;Zinc finger protein)
- zfp-1 (Zinc finger protein zfp-1)
- zfp-3 (C3H1-type domain-containing protein)
